# sleep-wake cycle disturbance

Organism: Homo sapiens
Source: Harmonizome dataset GWASdb SNP-Phenotype Associations
Set type: phenotype
Association: gene-phenotype associations by manual GWAS curation
Measurement: genetic association by data aggregation from genome-wide association and other genetic association studies

Genes (58):
ABCC9, MYRIP, CPQ, FAM169BP, KCNAB1, PTCD3, NAALADL2, PLLP, SPINK13, CHRND, DPYD, ADAMTS14, MARK2, ST6GAL1, FGF14, RYR2, RASGRF2, RNF157, CCDC102B, ALDH5A1, PLXNA2, TSBP1, ADARB2, GPC6, DOCK9,
PARVA, NEB, YAE1, NPSR1, SPTBN1, FHIT, ING3, PRSS56, WIPI1, PIK3C2G, HABP2, PRUNE2, GALNT13, EPB41, HDGFL3, FLVCR2, CALCR, VTA1, LENG8, RYR3, TSHZ2, SAMD3, KCNMA1, NCOA7, NUMB,
SLC24A3, LRP1B, CDADC1, POM121C, ARHGEF37, PDE4D, EYA1, TNFRSF1A

Link: http://jjwanglab.org/gwasdb/gwasdb2/gwasdb2/go_trait/HP:0006979
